# R7BR

Organism: Caenorhabditis elegans
Source: Alliance of Genome Resources curated wild-type expression

Male sensory rays, neuron, darkly staining tip, open to outside

Genes expressed here (31):
- flp-6 (QQDSEVEREMM): (Nematoda Life Stage, in situ reporter) PMID:15081363
- arl-6 (ADP-ribosylation factor-like protein 6): (Nematoda Life Stage, in situ reporter) PMID:15314642
- bbs-2 (BBSome complex member bbs-2): (Nematoda Life Stage, in situ reporter) PMID:14520415
- mab-3 (Protein male abnormal 3): (Nematoda Life Stage, in situ reporter) PMID:11003845
- arl-13 (ADP-ribosylation factor-like protein 13B): (Nematoda Life Stage, in situ reporter) PMID:15314642
- bbs-8 (Tetratricopeptide repeat protein 8): (Nematoda Life Stage, in situ reporter) PMID:14520415
- osm-9 (Ion transport domain-containing protein): (Nematoda Life Stage, in situ reporter) PMID:18037411
- mab-20 (Semaphorin-2A): (Nematoda Life Stage, in situ reporter) PMID:10648234
- flp-5 (GAKFIRF-amide): (Nematoda Life Stage, in situ reporter) PMID:15081363
- pkd-2 (Polycystin-2): (Nematoda Life Stage, immunohistochemistry) PMID:11553327; (Nematoda Life Stage, in situ reporter) PMID:18261976; 5 more
- che-13 (Intraflagellar transport protein che-13): (Nematoda Life Stage, in situ reporter) PMID:12651157
- nphp-1 (Nephrocystin-1-like protein): (Nematoda Life Stage, in situ reporter) PMID:15817158
- sop-3 (Mediator complex subunit 1;Mediator of RNA polymerase II transcription subunit 1.1): (Nematoda Life Stage, in situ reporter) PMID:11171401
- nphp-4 (uncharacterized protein): (Nematoda Life Stage, in situ reporter) PMID:15817158
- mec-6 (Mechanosensory abnormality protein 6): (Nematoda Life Stage, in situ reporter) PMID:12478294
- bbs-5 (BBSome complex member bbs-5): (Nematoda Life Stage, in situ reporter) PMID:15137946
- stam-1 (Signal transducing adapter molecule 1): (Nematoda Life Stage, in situ reporter) PMID:17581863
- che-2 (WD_REPEATS_REGION domain-containing protein): (Nematoda Life Stage, in situ reporter) PMID:10518500
- lov-1 (Location of vulva defective 1): (Nematoda Life Stage, in situ reporter) PMID:15563610; (Nematoda Life Stage, in situ reporter) PMID:10517638
- osm-5 (Intraflagellar transport protein 88 homolog): (Nematoda Life Stage, in situ reporter) PMID:11290289; (Nematoda Life Stage, immunohistochemistry) PMID:11290289
- ins-2 (putative insulin-like peptide beta-type 2): (Nematoda Life Stage, in situ reporter) PMID:11274053
- cwp-5 (Coexpressed With Polycystins): (Nematoda Life Stage, in situ reporter) PMID:20223935
- klp-6 (Kinesin-like protein): (Nematoda Life Stage, in situ reporter) PMID:15753033
- bbs-1 (BBSome complex member BBS1): (Nematoda Life Stage, in situ reporter) PMID:14520415
- atp-2 (ATP synthase subunit beta, mitochondrial): (Nematoda Life Stage, in situ reporter) PMID:15563610
- flp-17 (FMRF-Like Peptide): (Nematoda Life Stage, in situ reporter) PMID:15081363
- eat-20 (Abnormal pharyngeal pumping eat-20): (Nematoda Life Stage, immunohistochemistry) PMID:10655217
- ldb-1 (LIM domain-binding protein 1;LIM interaction domain-containing protein): (Nematoda Life Stage, in situ reporter) PMID:10993673
- ceh-13 (Homeobox protein ceh-13): (Nematoda Life Stage, in situ reporter) PMID:12812794
- osm-12 (BBSome complex member bbs-7): (Nematoda Life Stage, in situ reporter) PMID:14520415
- unc-130 (Forkhead box protein unc-130): (Nematoda Life Stage, in situ reporter) PMID:11018016

Identifier: WBbt:0004000
Parent terms: is a post-embryonic cell; is a R7B; part of ray 7 right
